Compound: FX125L
Species: Homo sapiens
Database: DGIdb

Targets (4):
- CXCR4 (C-X-C motif chemokine receptor 4): TdgClinicalTrial
- CXCR2 (C-X-C motif chemokine receptor 2): TdgClinicalTrial
- CCR1 (C-C motif chemokine receptor 1): TdgClinicalTrial
- CXCR1 (C-X-C motif chemokine receptor 1): TdgClinicalTrial
